focal segmental glomerulosclerosis 1
Xenopus tropicalis, Alliance of Genome Resources disease annotations

A focal segmental glomerulosclerosis that has material basis in an autosomal dominant mutation of the ACTN4 gene on chromosome 19q13.2.

Identifier: DOID:0111128
Synonyms: focal sclerosis with hyalinosis; FSGS1
Parent terms: is a autosomal dominant disease; is a focal segmental glomerulosclerosis
Evidence codes: IEA electronic annotation

Associated genes (7):
- ace (angiotensin I converting enzyme): implicated via orthology, IEA based on Ace (Rno)
- actn1 (actinin alpha 1): implicated via orthology, IEA based on Actn (Dme)
- actn2 (actinin alpha 2): implicated via orthology, IEA based on Actn (Dme)
- actn3 (actinin alpha 3): implicated via orthology, IEA based on Actn (Dme)
- actn4 (actinin alpha 4): implicated via orthology, IEA based on ACTN4 (Hsa), Actn (Dme), Actn4 (Mmu)
- LOC101731336 (urokinase plasminogen activator surface receptor-like): implicated via orthology, IEA based on Plaur (Mmu)
- LOC101731406 (urokinase plasminogen activator surface receptor-like): implicated via orthology, IEA based on Plaur (Mmu)
